Highly expressed in Megakaryocyte derived
Mus musculus, miEAA, Cellular miRNAome Highly expressed mature

microRNAs (8):
- mmu-let-7f-5p
- mmu-miR-126a-5p
- mmu-miR-146a-5p
- mmu-miR-146b-5p
- mmu-miR-191-5p
- mmu-miR-26a-5p
- mmu-miR-486a-5p
- mmu-miR-99b-5p
